TfIIB (Transcription factor IIB) (part 3 of 3)
Drosophila melanogaster, GTRD 18.06

Method: at least one ChIP-seq meta-cluster of the factor in the promoter, -1000 to +100 bp from the transcription start site

Bound genes, continued:
Mov10, Mp, MP1, Mpc1, Mpcp2, Mpp6, Mppe, Mps1, mr, mre11, mRF1, MRG15, MrgBP, Mrgn1, mri, mrj, Mrm2, mrn, MRP, Mrp4, mRpL1, mRpL10, mRpL11, mRpL12, mRpL13,
mRpL15, mRpL16, mRpL17, mRpL18, mRpL19, mRpL2, mRpL20, mRpL21, mRpL22, mRpL23, mRpL24, mRpL3, mRpL30, mRpL32, mRpL33, mRpL34, mRpL35, mRpL36, mRpL37, mRpL38, mRpL39, mRpL4, mRpL40, mRpL41, mRpL42,
mRpL43, mRpL45, mRpL46, mRpL47, mRpL48, mRpL49, mRpL50, mRpL51, mRpL52, mRpL53, mRpL54, mRpL55, mRpL9, mRpS10, mRpS11, mRpS14, mRpS16, mRpS17, mRpS18A, mRpS18B, mRpS18C, mRpS21, mRpS22, mRpS23, mRpS25,
mRpS26, mRpS28, mRpS29, mRpS30, mRpS31, mRpS34, mRpS35, mRpS6, mRpS7, mRpS9, mRRF2, mrt, Mrtf, mrva, ms(3)K81, msb1l, MSBP, msd1, msd5, Msh6, msi, msk, msl-1, msl-2, msl-3,
msn, Msp300, msps, MsrA, mst, Mst36Fa, Mst85C, Mt2, mt:CoIII, mt:ND3, mt:ND4L, mt:tRNA:Gly-TCC, mt:tRNA:Pro-TGG, mt:tRNA:Ser-TGA, MTA1-like, Mtap, Mtch, mtd, mtDNA-helicase, mTerf3, mTerf5, MTF-1, mtgo, mth, Mthfs,
mthl1, mthl10, mthl14, mthl2, mthl3, mthl5, mthl7, mthl9, Mtl, mtm, Mtmr6, MtnA, MtnD, MtnE, mTor, Mtp, Mtpalpha, Mtpbeta, Mtr3, Mtr4, mts, mtsh, mtSSB, mTTF, mtTFB2,
mu2, mub, muc, mud, Mul1, Mulk, Mur11Da, Mur2B, mura, mus101, mus201, mus301, mus304, mus312, mus81, muskelin, mute, Muted, Mvb12, Mvd, Mvk, Mvl, mxc, mxt, Myb,
Mybbp1A, Myc, myd, Myd88, myo, Myo31DF, Myo61F, Myo95E, MYPT-75D, mys, Myt1, N, Naa15-16, Naa20A, Naa30A, Naa35, Naa40, Naa60, Naa80, Nab2, nac, Nacalpha, nAChRalpha7, nAChRbeta3, NaCP60E,
Nadk1a, Nadk1b, Nadk2, Nadsyn, Nagk, Naglu, Nak, nan, nanos, NANS, Nap1, NaPi-III, Naprt, Nasp, NAT1, Naus, Naxd, Naxe, Nazo, Nbr, nbs, NC2alpha, NC2beta, Nca, Ncc69,
ncd, nclb, ncm, Ncoa6, Nct, ND-13A, ND-13B, ND-15, ND-18, ND-19, ND-20, ND-23, ND-24, ND-30, ND-39, ND-42, ND-49, ND-51, ND-75, ND-ACP, ND-AGGG, ND-ASHI, ND-B12, ND-B14, ND-B14.5A,
ND-B14.5B, ND-B14.7, ND-B15, ND-B16.6, ND-B17, ND-B17.2, ND-B18, ND-B22, ND-B8, ND-MLRQ, ND-MNLL, ND-MWFE, ND-PDSW, ND-SGDH, Ndae1, Ndc1, Ndc80, Ndf, Ndfip, NdufA3, NdufV3, neb, Neb-cGP, nebu, Nedd4,
Nedd8, nej, Nelf-A, NELF-B, Nelf-E, Nemp, nemy, Neos, Nep1, Nep7, Nepl16, Nepl3, Nepl4, Nepl8, nero, nes, nesd, net, NetA, neur, Nf-YA, Nf-YB, Nf-YC, Nf1, NFAT,
Nha2, Nhe1, Nhe2, Nhe3, NHP2, NijB, NimC3, Nin, ninaG, NiPp1, Nipped-A, Nipped-B, Nipsnap, NitFhit, nito, NK7.1, NKAIN, nkd, NLaz, Nle, Nlp, nmd, Nmd3, Nmda1, Nmdar1,
Nmdmc, nmdyn-D6, nmdyn-D7, Nmnat, nmo, Nmt, Nna1, Nnf1a, Nnf1b, Nnk, Nnp-1, NO66, Noa36, noc, Noc1, Noc2, Noc3, nocte, nod, noi, nolo, nom, Non1, Non2, Non3,
nonA, nonA-l, nonC, Nop10, Nop17l, nop5, Nop56, Nop60B, nopo, Nopp140, nord, norpA, Nost, not, Not1, Not10, Not11, Not3, Np, NP15.6, Npc1a, Npc2a, Npc2b, Nph, Npl4,
Nprl2, Nprl3, Nrd1, Nrg, Nrt, nrv1, nrv2, nrv3, Nrx-IV, Ns1, Ns2, Ns3, Ns4, NSD, Nse1, Nse4, Nsf2, nsl1, nSMase, nst, Nsun2, Nt5a, Nt5b, Nt5c, Ntan1,
Ntf-2, Ntf-2r, Nthl1, Ntmt, NTPase, NtR, Nuak, nub, Nubp1, Nubp2, Nubpl, NUCB1, nudC, nudE, nuf, Nuf2, Nufip, Nulp1, numb, Nup107, Nup133, Nup153, Nup154, Nup160, Nup188,
Nup205, Nup214, Nup35, Nup358, Nup37, Nup43, Nup44A, Nup50, Nup54, Nup58, Nup62, Nup75, Nup93-1, Nup93-2, Nup98-96, Nurf-38, nwk, nxf2, Nxf3, nxf4, Nxt1, O-fut1, oaf, Oat, Oatp30B,
Oatp58Dc, Oatp74D, obe, Obp47b, Obp56b, Obp93a, Obp99b, oc, ocm, Ocrl, Octbeta2R, Oda, Odj, OdsH, Oga, Ogdh, Ogg1, ogre, ohgt, okr, olf186-M, olf413, Oli, omd, ome,
opa, Opa1, Opbp, opm, Optix, or, Or67b, Or71a, Or88a, Orai, orb, orb2, Orc2, Orc3, Orc4, Orc5, Orc6, Orcokinin, Orct, orion, ORMDL, Orp8, osa, Osbp, Oscillin,
Oseg1, Oseg2, Oseg5, osi, Osi2, osp, Ost48, OstDelta, Ostgamma, osy, Ote, otk, otk2, otp, out, ova, ovo, ox, OXA1L, Oxp, oxt, oys, p, p115, p120ctn,
p130CAS, p23, p24-1, P32, p38a, p38b, p47, p53, P58IPK, P5CDh1, P5cr, P5cr-2, pAbp, Pabp2, pad, Paf-AHalpha, Paics, pain, Paip1, Paip2, Pak, Pak3, Pal1, pall, pan,
PAN2, PAN3, Panx, papi, PAPLA1, Papss, Papst2, par-1, par-6, Parg, Paris, park, parvin, pasha, pasi1, pasi2, Pask, Past1, Pat1, path, Patj, Patr-1, Patronin, Patsas, pav,
Pax, Pbgs, pbl, Pbp49, Pbp95, Pc, Pcd, Pcf11, pch2, PCID2, Pcif1, pck, Pcl, pcm, Pcmt, PCNA, PCNA2, pcs, pcx, Pcyt1, PDCD-5, Pdcd4, Pde11, Pde6, Pde8,
Pde9, pdgy, Pdha, Pdhb, Pdk, Pdk1, pdm3, Pdp, Pdp1, Pdrg1, pds5, Pdss2, PDZ-GEF, peb, Pect, Pef, peg, PEK, pelo, pen-2, peng, Pep, Pepck1, pes, Pex1,
Pex10, Pex11ab, Pex11c, Pex12, Pex13, Pex14, Pex16, Pex19, Pex2, Pex3, Pex5, Pex6, Pez, Pfas, Pfdn1, Pfdn2, Pfdn4, Pfdn5, Pfdn6, Pfk, Pfrx, Pgam5, Pgant1, Pgant3, Pgant35A,
Pgant4, Pgant5, Pgant6, Pgant7, Pgant9, PGAP1, PGAP2, PGAP3, PGAP5, pgc, Pgd, Pgi, Pgk, Pgls, Pglym78, PGRP-LA, PGRP-LB, PGRP-LC, PGRP-LD, PGRP-LE, PGRP-LF, PGRP-SA, PGS1, ph-d, ph-p,
PH4alphaEFB, Phae1, Phb1, Phb2, PheRS-m, Phf5a, Phf7, PhKgamma, Phm, pho, phol, phr, phr6-4, Phs, phtf, phu, phyl, PI31, Pi3K21B, Pi3K68D, Pi3K92E, Pi4KIIalpha, Pi4KIIIalpha, pic, PICK1,
pico, Picot, pie, Piezo, Pif1, Pif1A, Pif1B, PIG-A, PIG-B, PIG-C, PIG-F, PIG-G, PIG-H, PIG-K, PIG-M, PIG-N, PIG-O, PIG-P, PIG-Q, PIG-T, PIG-U, PIG-V, PIG-Wa, PIG-Wb, PIG-X,
PIG-Z, pigeon, pigs, Pih1D1, pim, Pink1, Pino, pins, pinta, PIP4K, pippin, pira, pirk, Pis, Pisd, pit, pita, Pits, Pitslre, piwi, pix, pk, Pk34A, Pka-C1, Pka-C3,
Pka-R1, Pka-R2, pkaap, Pkc98E, Pkn, Plap, Plc21C, Pld3, Pldn, Plekhm1, PlexA, PlexB, Pli, pll, Plod, Plp, plu, plum, plx, PMCA, Pmi, Pmm2, PMP34, Pms2, Pmvk,
png, Pngl, PNKP, Pnn, PNPase, pnr, pns, pnt, pnut, PNUTS, Poc1, pod1, poe, Pof, PolA1, PolA2, PolD1, PolD3, POLDIP2, PolE1, PolE2, PolE4, PolG2, PolH, PolI,
polo, PolQ, Polr1A, Polr1B, Polr1C, Polr1D, Polr1E, Polr1F, Polr1H, Polr2A, Polr2B, Polr2C, Polr2D, Polr2E, Polr2F, Polr2G, Polr2H, Polr2I, Polr2J, Polr2K, Polr2L, Polr2M, Polr3A, Polr3B, Polr3C,
Polr3D, Polr3E, Polr3F, Polr3G, Polr3H, Polr3I, PolrMT, polybromo, PolZ1, PolZ2, Pomp, pon, pont, Pop1, Pop2, Pop4, Pop5, por, porin, POSH, Poxm, Pp1-87B, Pp1alpha-96A, Pp2A-29B, Pp2B-14D,
Pp2C1, Pp4-19C, Ppa, ppan, Ppat-Dpck, Ppcdc, Ppcs, PpD3, Pph13, ppk12, ppk29, ppk5, ppl, PPO3, Ppox, PPP1R15, PPP4R2r, pps, Ppt1, Ppt2, PpV, pr, prage, PRAS40, Prat,
prd1, pre-mod(mdg4)-AA, pre-mod(mdg4)-AB, pre-mod(mdg4)-AD, pre-mod(mdg4)-AE, pre-mod(mdg4)-B, pre-mod(mdg4)-C, pre-mod(mdg4)-E, pre-mod(mdg4)-G, pre-mod(mdg4)-H, pre-mod(mdg4)-I, pre-mod(mdg4)-J, pre-mod(mdg4)-K, pre-mod(mdg4)-L, pre-mod(mdg4)-N, pre-mod(mdg4)-O, pre-mod(mdg4)-P, pre-mod(mdg4)-T, pre-mod(mdg4)-U, pre-mod(mdg4)-V, pre-mod(mdg4)-W, pre-mod(mdg4)-X, pre-mod(mdg4)-Y, pre-mod(mdg4)-Z, prel,
Prestin, prg, Prim2, primo-1, Prip, PRL-1, Proc-R, prod, promL, ProRS-m, pros, Prosalpha2, Prosalpha4, Prosalpha5, Prosalpha6, Prosalpha7, Prosap, Prosbeta1, Prosbeta2, Prosbeta2R2, Prosbeta3, Prosbeta4, Prosbeta5, Prosbeta6, Prosbeta7,
Prp16, Prp18, Prp19, Prp3, Prp31, Prp38, Prp39, Prp40, Prp4k, Prp5, Prp6, Prp8, Prps, Prtl99C, prtp, Prx2, Prx3, Prx4, Prx5, Prx6c, ps, Psa, Psc, Psf1, Psf2,
Psf3, Psi, psidin, PSMG1, Psn, psq, pst, Pstk, ptc, Pten, pths, Ptip, PTP-ER, Ptp10D, Ptp4E, Ptp52F, Ptp61F, Ptp69D, Ptp99A, Ptpa, Ptpmeg, Ptpmeg2, PTPMT1, Ptth, Ptx1,
puc, puf, pug, pum, puml, Pur-alpha, Pus1, Pus10, Pus7, put, Pvf1, Pvf2, Pvr, px, pxb, Pxn, PXo, Pxt, pyd, pyd3, pygo, PyK, Pym, pyr, Pyroxd1,
pyx, pzg, QIL1, qin, qkr54B, qkr58E-1, qkr58E-2, qkr58E-3, qless, qm, Qsox1, r, r-l, r2d2, Rab1, Rab10, Rab11, Rab14, Rab18, Rab2, Rab21, Rab23, Rab26, Rab27, Rab3-GAP,
Rab30, Rab32, Rab35, Rab39, Rab4, Rab40, Rab5, Rab6, Rab7, Rab8, Rab9, Rabex-5, RabGGTa, RabX1, RabX6, Rac1, Rac2, Rack1, Rad1, Rad17, Rad23, rad50, Rad51D, Rad60, Rad9,
Rae1, Raf, RAF2, RagA-B, RagC-D, Rai1, Rala, RalGPS, Ran, Ranbp16, Ranbp21, RanBP3, RanBPM, RanGAP, ranshi, Rap1, Rap2l, RapGAP1, raptor, ras, Ras64B, Ras85D, RasGAP1, raskol, rasp,
Rassf, RASSF8, Rat1, rau, Ravus, raw, rb, Rb97D, Rbbp5, Rbcn-3A, Rbcn-3B, Rbf, Rbf2, Rbfox1, Rbm13, Rbp1, Rbp1-like, Rbp9, Rbpn-5, Rbsn-5, Rca1, Rcc1, Rcd-1, Rcd2, Rcd4,
Rcd5, Rchy1, rdgA, rdgB, rdgBbeta, rdgC, Rdh1, rdog, rdx, rec, Reck, RecQ4, RecQ5, red, ReepA, ReepB, Reepl1, ref(2)P, Ref1, REG, Reg-2, Reg-5, Regnase-1, regucalcin, Rel,
Remo, rempA, Reph, repo, Reps, rept, REPTOR, REPTOR-BP, retm, retn, Rev1, RfC3, RfC38, RfC4, RFeSP, Rfk, Rfx, rg, Rga, Rgk1, Rgl, rgn, rgr, Rh4, Rh5,
Rhau, rhea, Rheb, rhi, rho, rho-4, rho-6, rho-7, Rho1, RhoBTB, RhoGAP100F, RhoGAP15B, RhoGAP18B, RhoGAP19D, RhoGAP1A, RhoGAP54D, RhoGAP68F, RhoGAP71E, RhoGAP92B, RhoGAP93B, RhoGAPp190, RhoGDI, RhoGEF2, RhoGEF3, RhoGEF4,
RhoL, RhoU, Rhp, Ric, RIC-3, ric8a, Rich, rictor, Rif1, Rift, rig, Rilpl, Rim2, rin, ringer, Rint1, RIOK1, RIOK2, Rip11, Ripalpha, rl, Rlb1, Rlip, Rm62, Rme-8,
RN-tre, RNASEK, RNaseMRP:RNA, RNaseZ, Rnb, Rnf11, Rnf146, RNF220, rngo, rnh1, rno, Rnp4F, RnpS1, RnrL, RnrS, ro, robl, robls54B, robo1, robo2, Roc1a, Roc2, rod, Roe1, rogdi,
roh, Rok, rols, Root, Rop, roq, rost, row, RPA1, Rpe, Rph, Rpi, rpk, RpL10, RpL10Ab, RpL11, RpL12, RpL13, RpL13A, RpL14, RpL15, RpL17, RpL18, RpL18A, RpL19,
RpL21, RpL22, RpL23, RpL23A, RpL24, RpL24-like, RpL26, RpL27, RpL27A, RpL28, RpL29, RpL3, RpL30, RpL31, RpL32, RpL34a, RpL34b, RpL35, RpL35A, RpL36, RpL36A, RpL37-1, RpL37A, RpL38, RpL39,
RpL4, RpL40, RpL41, RpL5, RpL6, RpL7, RpL7-like, RpL7A, RpL8, RpL9, RpLP0, RpLP0-like, RpLP1, RpLP2, Rpn1, Rpn10, Rpn11, Rpn12, Rpn13, Rpn2, Rpn3, Rpn5, Rpn6, Rpn7, Rpn8,
Rpn9, Rpp14a, Rpp14b, Rpp20, Rpp21, Rpp25, Rpp30, RpS10a, RpS10b, RpS11, RpS13, RpS14a, RpS14b, RpS15, RpS15Aa, RpS15Ab, RpS16, RpS17, RpS18, RpS19a, RpS19b, RpS2, RpS20, RpS21, RpS23,
RpS24, RpS25, RpS26, RpS27, RpS27A, RpS28a, RpS28b, RpS29, RpS3, RpS30, RpS3A, RpS4, RpS5a, RpS5b, RpS6, RpS7, RpS8, RpS9, Rpt1, Rpt2, Rpt3, Rpt3R, Rpt4, Rpt5, Rpt6,
Rpt6R, Rrp1, Rrp4, Rrp40, Rrp42, Rrp45, Rrp46, Rrp47, Rrp5, Rrp6, Rs1, Rsbp15, Rsf1, Rsph1, Rsph3, rswl, Rtc1, Rtca, RtcB, Rtel1, rtet, Rtf1, RtGEF, Rtnl1, Rtnl2,
rtv, Rubicon, rudhira, rumi, rump, run, rush, rut, rux, ry, RYBP, RyR, S, S1P, S2P, S6k, S6kII, S6KL, SA1, SA2, Sac1, Saf-B, Saf6, SAK, salm,
sals, Sam-S, SamDC, Samtor, Samuel, san, sano, Sans, Sap-r, Sap130, Sap30, Sap47, Sar1, Sara, Sarm, Sas-4, Sas-6, Sas10, sav, sax, Saysd1, sba, sbb, Sbds, Sbf,
sbm, Sbp2, sbr, Sc2, SC35, sca, scaf, scaf6, SCaMC, Scamp, SCAP, SCAR, scaRNA:MeU5-C46, scaRNA:MeU5-G38, scat, SCCRO, SCCRO3, SCCRO4, Sce, sced, scf, Scgalpha, Scgbeta, schlank, Scm,
scny, SCOT, Scox, Scp2, ScpX, Scr, scra, scramb1, scramb2, scrib, Scsalpha1, Scsalpha2, ScsbetaA, ScsbetaG, scu, scyl, sd, Sdb, Sdc, SdhA, Sdhaf3, SdhB, SdhBL, SdhC, SdhD,
sdk, sdt, sea, Sec10, Sec13, Sec15, Sec16, Sec20, Sec22, Sec23, Sec24AB, Sec24CD, Sec3, Sec31, Sec6, Sec61alpha, Sec61beta, Sec61gamma, Sec63, Sec71, Sec8, Secp43, SecS, sei, Seipin,
sel, SelG, SelR, SelT, Sem1, Sema1a, Sema1b, Sema2a, Sema2b, Sema5c, senju, Septin1, Septin2, Septin4, Septin5, Ser, SERCA, Serinc, SerRS, SerT, sesB, Sesn, Set, Set1, Set2,
Set8, Setd3, Setx, sev, SF1, SF2, Sf3a1, Sf3a2, Sf3b1, Sf3b2, Sf3b3, Sf3b6, sff, sfl, Sfmbt, Sfp26Ad, Sfxn1-3, Sfxn2, Sgf11, Sgf29, sgg, sgl, sgll, Sgs3, Sgt,
Sgt1, Sh, Sh3beta, SH3PX1, Shab, shakB, shams, Shark, Shawn, Shc, shd, shep, shf, shg, shi, Shmt, shn, shop, shot, shrb, Shrm, shtd, shu, shv, sicily,
sick, side-II, side-VII, SIDL, sif, sigmar, Sik3, Sil1, sima, simj, Sin1, Sin3A, sina, sinu, sip2, sip3, Sirt1, Sirt2, Sirt4, Sirt6, Sirt7, Sirup, siz, Sk2, skd,
Ski6, SKIP, Skp2, SkpA, SkpB, sktl, sky, sl, slam, slbo, Slbp, Slc25A46a, Slc45-1, SLC5A11, Sld5, sle, slgA, Slh, sli, Slik, slim, Slimp, Slip1, SLIRP1, SLIRP2,
sll, Slmap, slmb, slmo, slo, SLO2, sloth1, sloth2, Slu7, slv, slx1, sm, smash, SmB, SMC1, SMC2, SMC3, SMC5, SMC6, SmD1, SmD2, SmD3, SmE, SmF, smg,
Smg5, Smg6, smid, Smn, smo, Smox, smp-30, Smr, Sms, SMSr, Smu1, Smug, Smurf, Smyd3, Smyd4-1, Smyd4-4, Smyd5, sn, snama, Snap24, Snap25, Snap29, Snapin, sncRNA:204, sncRNA:430t,
sncRNA:641, sncRNA:649, sncRNA:CR43603, snf, SNF4Agamma, sni, Snm1, sno, Snoo, snoRNA:185, snoRNA:229, snoRNA:291, snoRNA:2R:9445205, snoRNA:2R:9445410, snoRNA:CG31191-a, snoRNA:CG43051-a, snoRNA:gcl-a, snoRNA:hts-a, snoRNA:Irbp-a, snoRNA:M, snoRNA:Me18S-A1576, snoRNA:Me18S-A425, snoRNA:Me18S-A469, snoRNA:Me18S-C1096, snoRNA:Me18S-C1366,
snoRNA:Me18S-C1831, snoRNA:Me18S-C1968, snoRNA:Me18S-C419, snoRNA:Me18S-G1620, snoRNA:Me18S-U1356a, snoRNA:Me18S-U1356b, snoRNA:Me28S-A1322, snoRNA:Me28S-A1666a, snoRNA:Me28S-A2113, snoRNA:Me28S-A3407a, snoRNA:Me28S-A774a, snoRNA:Me28S-A774b, snoRNA:Me28S-A982a, snoRNA:Me28S-C2645a, snoRNA:Me28S-C2645b, snoRNA:Me28S-C2645c, snoRNA:Me28S-C3227a, snoRNA:Me28S-C3227b, snoRNA:Me28S-G2173, snoRNA:Me28S-G3081a, snoRNA:Me28S-G3253, snoRNA:Me28S-G3255a, snoRNA:Me28S-G980, snoRNA:Me28S-U1848, snoRNA:Me28S-U2134a,
snoRNA:Me28S-U2134b, snoRNA:Me28S-U3344a, snoRNA:MeU6-A47, snoRNA:Or-aca2, snoRNA:Or-aca4, snoRNA:Or-aca5, snoRNA:Or-CD11a, snoRNA:Or-CD11b, snoRNA:Or-CD11c, snoRNA:Or-CD8, snoRNA:Psi18S-1086, snoRNA:Psi18S-1275, snoRNA:Psi18S-1295, snoRNA:Psi18S-176, snoRNA:Psi18S-301, snoRNA:Psi18S-525a, snoRNA:Psi18S-525b, snoRNA:Psi18S-525c, snoRNA:Psi18S-640a, snoRNA:Psi18S-920, snoRNA:Psi18S-996, snoRNA:Psi28S-1153, snoRNA:Psi28S-1175a, snoRNA:Psi28S-1180, snoRNA:Psi28S-1232,
snoRNA:Psi28S-2442a, snoRNA:Psi28S-2444, snoRNA:Psi28S-2562, snoRNA:Psi28S-2622, snoRNA:Psi28S-2626, snoRNA:Psi28S-2648, snoRNA:Psi28S-2949, snoRNA:Psi28S-3308, snoRNA:Psi28S-3327a, snoRNA:Psi28S-3342, snoRNA:SC35-b, snoRNA:U14:30Ea, snoRNA:U14:30Eb, snoRNA:U3:54Aa, snoRNA:U3:54Ab, snoRNA:U3:9B, snoRNA:U49:66Da, snoRNA:U49:66Db, Snp, sNPF, Snrk, snRNA:LU, snRNA:U11, snRNA:U12, snRNA:U1:21D,
snRNA:U1:82Eb, snRNA:U1:95Ca, snRNA:U1:95Cb, snRNA:U1:95Cc, snRNA:U2:14B, snRNA:U2:34ABa, snRNA:U2:34ABb, snRNA:U2:34ABc, snRNA:U2:38ABb, snRNA:U4:38AB, snRNA:U4:39B, snRNA:U4atac, snRNA:U5:14B, snRNA:U5:23D, snRNA:U5:34A, snRNA:U5:35D, snRNA:U5:38ABa, snRNA:U5:63BC, snRNA:U6:96Ac, snRNA:U7, snRNP-U1-70K, snRNP-U1-C, SNRPG, sns, Snup,
Snx1, Snx16, Snx21, Snx27, Snx3, Snx6, snz, so, Sobp, Socs16D, Socs36E, Sod1, Sod2, sofe, sog, sol, solo, Son, sordd1, Sos, soti, Sou, sowah, Sox102F, Sox14,
Sox21a, Sox21b, SoxN, SP1173, sp3, spag, Spag1, SPARC, spartin, spas, Spase12, Spase22-23, Spase25, Spc105R, Spc25, spd-2, spdi, SpdS, Spec2, spel1, spen, Spf30, Spf45, spg, Spg7,
SPH93, spi, spict, spidey, spin, Spindly, spir, spirit, Sply, Spn, spn-A, spn-B, spn-E, spn-F, Spn27A, Spn28Db, Spn42Da, Spn42Db, Spn42Dc, Spn55B, Spn77Bb, Spn88Ea, Spn88Eb, SPoCk, spoon,
Spp, SppL, Spps, Spred, spri, sprt, Sps1, Sps2, Spt, Spt-I, Spt20, spt4, Spt5, Spt6, Spt7, Sptz, Spx, spz, spz6, sqd, sqh, Sqor, squ, sqz, sr,
sra, Sras, Src42A, Src64B, SREBP, Srg3, srl, Srlp, srp, Srp14, Srp19, Srp54, Srp54k, Srp68, Srp72, Srp9, SrpRalpha, SrpRbeta, Srrm1, Srrm234, srw, Srx, Sry-alpha, Sry-beta, Sry-delta,
ss, Ssadh, Ssb-c31a, Ssdp, Sse, ssh, Ssl1, ssp, ssp2, ssp3, SsRbeta, Ssrp, sstn, Ssu72, ssx, sta, stai, Stam, Start1, stas, Stat92E, stau, stc, stck, ste24a,
step, stg, sti, stil, Stim, Sting, Stip1, stj, stl, Stlk, stmA, Stoml2, strat, Strica, Strip, Strump, Stt3A, Stt3B, STUB1, sturkopf, stv, stwl, stx, sty, Su(dx),
su(f), Su(fu), Su(H), su(Hw), Su(P), su(r), su(sable), Su(Tpl), Su(var)2-10, Su(var)2-HP2, Su(var)205, Su(var)3-3, Su(var)3-7, su(w[a]), Su(z)12, Su(z)2, sub, subdued, sug, Sulf1, Sumo, sun, superdeath, Sur-8, Surf4,
Surf6, sut1, SuUR, Suv3, Svil, Svip, svr, sw, swa, swi2, SWIP, Swip-1, swm, sws, Sws1, Swt1, sxc, Sxl, Syb, syd, Sym, Syn1, Syn2, Synd, Syngr,
Synj, Syp, Sys1, Syt12, Syt14, Sytalpha, Syx13, Syx16, Syx17, Syx18, Syx1A, Syx5, Syx6, Syx7, Syx8, t, T3dh, T48, Tab2, tacc, Taf1, Taf10, Taf10b, Taf11, Taf12,
Taf13, TAF1B, TAF1C-like, Taf2, Taf3, Taf4, Taf5, Taf6, Taf7, Taf8, Taf9, tai, Tailor, Tak1, Taldo, tamo, Tango10, Tango11, Tango14, Tango2, Tango5, Tango6, Tango9, tank, tant,
Tao, Tap42, tapas, Tapdelta, tara, Targ1, Targ2, Targ3, Task6, Task7, Tasp1, tau, tay, Taz, Tb, Tbc1d15-17, Tbc1d22, TBC1D23, TBC1D5, TBC1d7, Tbc1d8-9, Tbca, Tbcb, Tbcc, Tbcd,
Tbce, Tbh, Tbp, TBPH, Tcs3, Tcs4, Tcs5, Tcs6, Tctp, Tdg, Tdrd3, tea, tef, tefu, Teh1, tei, tej, Tektin-C, temp, Ten-a, Ten-m, Tep2, Tep3, Tep4, Tes,
Tet, tex, tey, TFAM, Tfb1, Tfb4, Tfb5, TfIIA-L, TfIIA-S, TfIIB, TfIIEalpha, TfIIEbeta, TfIIFalpha, TfIIFbeta, TfIIS, Tg, Tgi, tgo, Tgs1, Tgt, TH1, THADA, THG, tHMG1, tHMG2,
thoc5, thoc7, Thor, thr, ThrRS, ths, Tif-IA, Tig, Tim10, Tim17b, Tim17b1, Tim23, Tim8, Tim9a, Tim9b, timeout, tin, Tina-1, tinc, tio, Tip60, Tis11, tko, tkv, Tl,
Tlk, Tm1, TM4SF, TM9SF2, TM9SF3, TM9SF4, Tmem131, Tmem18, Tmem214, TMEM216, Tmem43, Tmem63, Tmep, Tmf, Tmhs, tmod, Tmtc1, Tmtc3, Tmx3, tna, Tnks, Tnpo, Tnpo-SR, Tob, toc,
tok, Toll-7, Tollo, Tom20, Tom40, Tom7, Tom70, tomb, Tomosyn, Top1, Top2, Top3alpha, Top3beta, Topors, TORIP, Torsin, tos, tou, tow, TP53INP, Tpc1, Tpi, TpnC73F, TppII, Tpr2,
Tpst, Tpt, tra, tra2, Traf4, Traf6, tral, TRAM, Trap1, trbd, trbl, trc, Trc8, Tre1, Treh, trem, Tret1-1, Trf, Trf2, Trf4-1, Trf4-2, trio, Trissin, Trl, Trm1,
Trm7-32, Trm7-34, Trmt112, Trmt6, Trmt61, tRNA:Ala-AGC-2-1, tRNA:Ala-AGC-2-6, tRNA:Ala-AGC-2-7, tRNA:Ala-AGC-2-8, tRNA:Ala-CGC-1-2, tRNA:Ala-CGC-1-3, tRNA:Ala-TGC-1-1, tRNA:Ala-TGC-2-1, tRNA:Arg-ACG-1-1, tRNA:Arg-ACG-1-3, tRNA:Arg-ACG-1-4, tRNA:Arg-CCT-1-2, tRNA:Arg-CCT-1-3, tRNA:Arg-TCG-2-2, tRNA:Asn-GTT-1-4, tRNA:Asn-GTT-1-7, tRNA:Asn-GTT-1-8, tRNA:Asp-GTC-1-2, tRNA:Asp-GTC-1-4, tRNA:Asp-GTC-1-5,
tRNA:Asp-GTC-1-6, tRNA:Asp-GTC-1-7, tRNA:Gln-TTG-1-2, tRNA:Glu-CTC-1-1, tRNA:Glu-CTC-2-3, tRNA:Glu-TTC-1-1, tRNA:Glu-TTC-1-2, tRNA:Gly-GCC-1-12, tRNA:Gly-GCC-1-3, tRNA:Gly-TCC-1-2, tRNA:Gly-TCC-2-2, tRNA:His-GTG-1-1, tRNA:His-GTG-1-2, tRNA:His-GTG-1-3, tRNA:Ile-AAT-1-1, tRNA:Ile-AAT-1-3, tRNA:Ile-AAT-1-4, tRNA:Ile-AAT-1-5, tRNA:Ile-AAT-1-6, tRNA:Ile-AAT-1-7, tRNA:Ile-AAT-2-1Psi, tRNA:Ile-TAT-1-1, tRNA:Ile-TAT-1-2, tRNA:iMet-CAT-1-4, tRNA:iMet-CAT-1-5,
tRNA:Leu-AAG-1-2, tRNA:Leu-CAA-1-1, tRNA:Leu-CAA-2-1, tRNA:Leu-CAA-2-2, tRNA:Leu-CAA-2-3, tRNA:Leu-CAG-1-1, tRNA:Leu-CAG-1-5, tRNA:Leu-CAG-1-6, tRNA:Leu-TAA-2-1, tRNA:Leu-TAA-4-1, tRNA:Leu-TAG-1-1, tRNA:Leu-TAG-1-2, tRNA:Lys-CTT-1-1, tRNA:Lys-CTT-1-2, tRNA:Lys-CTT-1-5, tRNA:Lys-CTT-2-1Psi, tRNA:Lys-TTT-1-1, tRNA:Lys-TTT-2-1, tRNA:Met-CAT-1-1, tRNA:Met-CAT-1-2, tRNA:Phe-GAA-1-4, tRNA:Phe-GAA-1-5, tRNA:Pro-AGG-1-2, tRNA:Pro-AGG-1-3, tRNA:Pro-AGG-1-4,
tRNA:Pro-CGG-2-2, tRNA:Pro-CGG-2-3, tRNA:Pro-TGG-1-2, tRNA:Pro-TGG-1-4, tRNA:Pro-TGG-1-5, tRNA:Ser-AGA-2-4, tRNA:Ser-AGA-3-1, tRNA:Ser-CGA-1-1, tRNA:Ser-CGA-1-2, tRNA:Ser-GCT-1-1, tRNA:Ser-GCT-2-4, tRNA:Ser-GCT-2-5, tRNA:Ser-TGA-1-1, tRNA:Ser-TGA-2-1, tRNA:Thr-AGT-1-2, tRNA:Thr-AGT-1-4, tRNA:Thr-AGT-1-5, tRNA:Thr-AGT-2-1, tRNA:Thr-CGT-1-1, tRNA:Thr-CGT-1-2, tRNA:Thr-CGT-1-3, tRNA:Trp-CCA-2-2, tRNA:Trp-CCA-2-3, tRNA:Trp-CCA-2-4, tRNA:Trp-CCA-2-5,
tRNA:Trp-CCA-2-6, tRNA:Tyr-GTA-1-4, tRNA:Tyr-GTA-1-5, tRNA:Tyr-GTA-1-7, tRNA:Tyr-GTA-1-8, tRNA:Val-AAC-2-1, tRNA:Val-AAC-2-2, tRNA:Val-CAC-1-1, tRNA:Val-TAC-1-1, tRNA:Val-TAC-1-2, trol, Trp1, Trpgamma, Trpm, TrpRS, TrpRS-m, trr, Trs20, Trs31, trsn, trus, trx, Trx2, Trxr1, TrxT,
Try29F, Ts, Tsc1, Tsen2, Tsen34, Tsen54, Tsf2, Tsf3, TSG101, tsh, Tsp, Tsp26A, Tsp39D, Tsp3A, Tsp42Ed, Tsp42Ee, Tsp42Ef, Tsp42Ej, Tsp42El, Tsp47F, Tsp66E, Tsp86D, Tsp96F, Tsp97E, Tspo,
tsr, Tsr1, tst, tsu, Ttc1, Ttc19, Ttc7, Ttd14, tth, Tti1, ttk, TTLL12, TTLL15, TTLL4A, TTLL4B, TTLL5, ttm50, ttv, tty, tub, tud, Tudor-SN, tum, tun, Tusp,
twe, tweek, twf, twin, twit, twr, tws, twz, tx, Txl, tyf, tyn, TyrRS, TyrRS-m, tzn, U2A, U2af38, U2af50, U3-55K, U4-U6-60K, Uba1, Uba2, Uba3, Uba4, Uba5,
Ubc10, Ubc2, Ubc4, Ubc6, Ubc7, UbcE2H, UbcE2M, Ube3a, Ube4A, Ube4B, Ubi-p5E, Ubi-p63E, ubl, UBL3, Ublcp1, Ubqn, Ubr1, Ubr3, Uch, Uch-L5, Uck, Ucp4A, udd, udt, Uev1A,
Ufc1, Ufd1, Ufl1, Ufsp1, Ufsp2, Ugalt, Uggt, UGP, Ugt302C1, Ugt316A1, Ugt35C1, Ugt35D1, Ugt36A1, Ugt36F1, Ugt37D1, Ugt49B1, Ugt50B3, Uhg1, Uhg2, Uhg3, Uhg4, Uhg5, Uhg8, UK114, Ulp1,
unc, unc-104, Unc-115a, unc-119, unc-13, unc-4, unc-5, Unc-76, Unc50, uncNacbeta, und, unk, uno, Unr, upd2, upd3, Upf1, Upf2, Upf3, upSET, UQCR-11, UQCR-14, UQCR-6.4, UQCR-C1, UQCR-C2,
UQCR-Q, uri, Urod, Use1, Usf, ush, usp, Usp1, Usp10, Usp12-46, Usp14, Usp15-31, Usp16-45, Usp2, Usp20-33, Usp30, Usp32, Usp39, Usp47, Usp5, Usp7, Usp8, Utx, Uxs, Uxt,
uzip, ValRS, Vamp7, Vang, vap, Vap33, vari, vas, Vav, veil, velo, Veneno, ver, vers, vg, Vha100-1, Vha100-2, Vha100-4, Vha13, Vha14-1, Vha16-1, Vha16-5, Vha26, Vha36-1, Vha55,
Vha68-1, Vha68-2, VhaAC39-1, VhaAC39-2, VhaAC45, VhaM9.7-a, VhaM9.7-b, VhaM9.7-c, VhaPPA1-1, VhaSFD, Vhl, viaf, vib, vig, vig2, vih, vimar, Vinc, vir, vir-1, vis, vkg, vlc, vls, Vm32E,
Vmat, Vml, vn, vnc, Vps11, Vps13, Vps13B, Vps13D, Vps15, Vps16A, Vps16B, Vps2, Vps20, Vps24, Vps26, Vps28, Vps29, Vps33B, Vps35, Vps36, Vps37B, Vps39, Vps4, Vps45, Vps50,
Vps60, Vps8, vret, vri, Vrp1, vsg, Vsp37A, Vsx1, Vsx2, Vta1, vtd, Vti1a, wac, wake, wal, wap, wapl, wash, WASp, waw, Wbp2, wcy, wda, wdb, wde,
Wdfy2, wdn, wdp, Wdr24, Wdr33, Wdr37, Wdr62, WDR79, Wdr81, Wdr82, Wdr92, wds, wech, Wee1, wek, wfs1, wg, wge, wgn, whd, wit, wkd, wls, wmd, wnd,
Wnk, Wnt5, Wnt6, woc, wol, wrd, wrm1, wrm2, WRNexo, Wsck, wts, wuho, wun, wun2, wus, Wwox, X11L, x16, Xbp1, Xe7, xit, XNP, Xpac, Xpc, Xpd,
Xport-A, Xport-B, XRCC1, Xrcc2, Xrp1, Xxylt, yata, yellow-f2, yem, Yeti, Yip1d1, yip2, yki, Ykt6, YL-1, YME1L, Yod1, Ypel, yps, yrt, Ythdc1, Ythdf, ytr, yuri, z,
Z600, Zaf1, ZAP3, Zasp66, ZC3H3, Zcchc7, zda, Zdhhc8, zetaCOP, zf30C, zfh1, zfh2, Zfrp8, Zif, Zip102B, Zip48C, Zip88E, Zip89B, Zip99C, ZIPIC, Zir, Ziz, zld, Zmynd8, Zn72D,
ZnT35C, ZnT41F, ZnT49B, ZnT63C, ZnT77C, zpg, Zpr1, zuc, Zw, Zw10, Zwilch, Zyx
